microRNA set: GAGACCU
Species: Sus scrofa
Database: miEAA, miRBase Seed family mature

microRNAs (1):
ssc-miR-769-5p
